Organism: Homo sapiens
Source: ChEA3 tissue library, ovary
Content: genes co-expressed with the factor in samples of this tissue

Co-expressed genes (300):
TTC29, NLRP13, KRT2, NBPF13P, RALGAPA1P1, EEF2KMT, KCNC2, ADAM21P1, PABPC1L2B, SPDYE11, SYNJ1, MTND6P3, DDX31, HSP90AB3P, TMEM232, DOCK11P1, GIN1, CYP7B1, NPIPA8, DHX9P1, RP5-827C21.1, SELE, RPS8P3, NUTM2HP, RPS20P24,
GLRA3, EEF1A1P15, NPIPB6, RP11-388M20.7, RPS27AP2, DPH3P2, NANOGNBP3, ZNF807P, AC004893.10, KCNQ5, GS1-44D20.1, CH17-472G23.4, CTD-3035D6.1, METTL5, C6orf118, OR52X1P, CHEK1, RP11-211N8.3, CTD-2014B16.2, SEC14L5, PAIP1P1, CCDC81, PRAMEF19, MYCT1, RPL13P4,
FANCE, EEF1A1P22, PGAM4, CFAP43, RP4-575N6.2, FEM1AP4, NPIPA5, RP11-293A21.2, MTCO3P22, AC008746.5, RP11-416N13.1, SLC35G4, PDE4DIPP4, GAB3, SETP4, RP11-578F21.3, ZNF326, FTH1P23, RP11-989E6.13, GAPDHP46, NEK10, RP11-506B6.7, KAT2A, PECR, NOL12,
SNX18P3, CTD-2540L5.9, SELP, SPDYE9, SETD4, P2RX3, TUBGCP5, SH2D1B, HSF2BP, CH17-5A7.1, RP11-274J7.3, NPAP1, ANKRD13C, NPM1P26, RYR3, MTND2P12, ACBD4, SLC9B1, MAST1, FKBP14, GAPDHP40, FOXI3, GFRA2, TPST1, CFAP46,
MTMR14, DMP1, KRT18P31, SPDYE10, ANKRD20A4P, KIF16B, POU6F1, HNRNPA1P14, TMEM256-PLSCR3, SPATA31H1, VWA5B1, EEF1A1P27, ANKRD26, RPL23AP36, MIOX, CYP2B6, SHOC1, RABL2A, CFAP44, SERINC4, DEMA1, RALGAPA2, AMY2A, ERVW-1, RP11-440D17.1,
SUCLG2P2, POLR2KP2, RNF8, CD1C, ULK4, RPS6P25, GTF3C2, ZNF415P1, FDPSP7, RXFP2, CALML4, AC003002.6, SHC3, LAGE3P1, AC171558.2, GYPE, RP11-390M11.1, KRTAP25-1, ANKRD18B, TRGJ1, TRGJ2, SDF2, MORF4, OR1F1, ATXN1,
KHDRBS2, ZNF286A, GU182338.2, RP11-528M18.3, IGKV2D-36, RP11-553N16.1, NPIPB8, PLPPR5, ADAM22, PLEKHA8, KLHL1, OR5H5P, PRSS3P2, AC083899.3, RP11-390P2.2, HOGA1, ITPRID1, MKRN5P, S100A7P3, FRG2B, RP11-533F5.2, RP11-367J7.4, DNAH12, CCDC63, DHRS4L2,
PGLYRP3, LOXHD1, GPC5, ZNF705A, DEFB107A, IL9, CSN1S2AP, HNRNPA3P5, HSP90AA2P, CCDC196, OR5D18, RP11-79C23.1, OR5H7P, TRIM43B, TM4SF20, AC243790.1, SPO11, C16orf78, OR4M1, ZC2HC1B, RP11-513D4.1, OR5H15, KRTAP19-7, SLC35F4, KLHL20,
KRTAP26-1, SPDYE7P, RP1-321E8.5, DNASE2B, KRTAP11-1, OR4K2, RPL5P4, OR52E2, GSTA7P, DEFB115, OR11K1P, PPIAL4E, TARDBPP2, RP11-578F21.6, BPIFA4P, TRIM71, OR56B1, HSPD1P1, NMS, RP11-13L2.1, GOLGA8H, KRTAP19-1, AC004980.8, OR6C72P, RP11-119D9.4,
OR2J2, CTD-2299I21.1, NBPF4, SEPTIN14P1, BTG4, SPATA22, TCP11X1, OR4X2, OR56B4, PRAMEF10, FBXO15, OCM, OR2M5, SLC6A5, SPANXN3, SSU72L3, PPIAL4F, HNRNPCL2, MALRD1, OR51H1, OR4K15, IL36B, OR6K6, SEMG2, OR5BS1,
TRIM49C, PRAMEF33, PRAMEF20, MTND1P15, OR51G1, ZNF962P, CH17-132F21.4, CFAP141, RP11-137P24.5, CTD-3187F8.12, KIR2DS3, ZNF705B, DEFB119, OR56B2, GPR139, KRTAP21-2, ATP6V1G2, OR2W1, OR52A5, IFNA10, KRTAP20-3, TBC1D32, OR6Y1, SATL1, RP11-404J24.1,
IFNA4, NXF5, GRXCR2, OR4M2, OR4K11P, OR2T27, KRTAP21-1, OR6C75, CABS1, CYLC1, MUC12, KIR3DL2, TRIM51EP, RP11-114H24.2, FRG2EP, ITGB1BP2, OR2L5, OR1M1, CIMIP6, SPRR4, OR6C3, DEFB110, ZNF840P, RP11-163O19.1, TRPC7

Transcription factor: ZNF821 (zinc finger protein 821)
